Organism: Mus musculus
Source: Alliance of Genome Resources curated wild-type expression
Aspect: anatomical structure

Genes expressed here (7):
- Cxadr (coxsackie virus and adenovirus receptor): (TS23, RNA in situ) PMID:21267068
- Gpx7 (glutathione peroxidase 7): (TS23, RNA in situ) PMID:21267068
- Spred2 (sprouty-related EVH1 domain containing 2): (TS21, knock-in reporter) PMID:20882678
- Pla2g7 (phospholipase A2, group VII (platelet-activating factor acetylhydrolase, plasma)): (TS23, RNA in situ) PMID:21267068
- Syt1 (synaptotagmin I): (TS23, RNA in situ) PMID:21267068
- Dmkn (dermokine): (TS22, RNA in situ) PMID:17330888
- Lypd1 (Ly6/Plaur domain containing 1): (TS23, RNA in situ) PMID:21267068

Structure: posterior naris epithelium
Identifier: EMAPA:17850
Parent terms: is a naris epithelium; part of posterior naris
